# regulation of actin filament length

Organism: Gallus gallus
Source: Gene Ontology annotations
Aspect: biological process
Evidence codes: IBA biological aspect of ancestor; IEA electronic annotation

Any process that controls the length of actin filaments in a cell.

Genes annotated directly (3):
- MYO3A (myosin IIIA): involved in, IBA
- MYO3AL (myosin IIIA-like): involved in, IBA
- MYO3B (myosin IIIB): involved in, IBA; IEA

Further genes annotated to more specific terms (89):
A0A8V1AH72 ABITRAM ACTN2 ADD1 ADD2 ADD3 ARF6 ARFGEF1 ARHGAP18 ARHGAP28 ARPC5 ARPC5L BAG4 BAIAP2 BAIAP2L1 BAIAP2L2 C15orf62 CAPG CAPZA1 CAPZA2 CAPZA3 CAPZB CARMIL1 CDC42EP1 CDC42EP2
CDC42EP3 CDC42EP4 CRACD CTTN CYFIP1 CYFIP2 CYRIA DBN1 DBNL FAM49B FCHSD1 FCHSD2 FER FLII GBA2 GSN HAX1 HCLS1 HIP1R HSPB1 KANK1 KANK3 KANK4 LATS1 LIMA1
LMOD1 LMOD2 LMOD3 LOC107056280 LOC419677 MTPN NCK1 NCKAP1 NCKAP1L PAK3 PDXP PFN2 PFN3 PLEK PLEKHH2 PRKCE PTK2B RLTPR SCIN SH3BP1 SLIT2 SPTB SPTBN1 SPTBN2 SSH1
SSH2 SSH3 SVIL SWAP70 TENM1 TMOD1 TMOD2 TMOD3 TMOD4 TWF1 TWF2 VASP VIL1 VILL

Identifier: GO:0030832
Parent terms: is a regulation of cellular component size; is a regulation of actin cytoskeleton organization
Child terms with annotated genes: regulation of actin polymerization or depolymerization (89)
